gluconeogenesis
Bos taurus, Gene Ontology annotations

The formation of glucose from noncarbohydrate precursors, such as pyruvate, amino acids and glycerol.

Identifier: GO:0006094
Synonyms: glucose biosynthesis; glucose biosynthetic process
Parent terms: is a glucose metabolic process; is a hexose biosynthetic process
Aspect: biological process
Evidence codes: IBA biological aspect of ancestor; IEA electronic annotation; ISS sequence or structural similarity

Genes annotated directly (4):
- GPD1 (glycerol-3-phosphate dehydrogenase 1): involved in, ISS
- CRTC2 (CREB regulated transcription coactivator 2): involved in, IEA; ISS
- FBP1 (fructose-bisphosphatase 1): involved in, ISS; IBA; IEA
- PPARGC1A (PPARG coactivator 1 alpha): involved in, ISS; IEA

Genes annotated directly: involved in, IEA (8):
ALDOB, CRY1, GOT1, MDH2, PGAM1, SDS, SLC25A11, SLC25A13

Genes annotated directly: involved in, IEA; IBA (4):
- PCK1 (phosphoenolpyruvate carboxykinase 1)
- GPI (glucose-6-phosphate isomerase)
- PC (pyruvate carboxylase)
- PCK2 (phosphoenolpyruvate carboxykinase 2, mitochondrial)

Genes annotated directly: involved in, IBA; IEA (6):
- FBP2 (fructose-bisphosphatase 2)
- G6PC1 (glucose-6-phosphatase catalytic subunit 1)
- G6PC2 (glucose-6-phosphatase catalytic subunit 2)
- G6PC3 (glucose-6-phosphatase catalytic subunit 3)
- PGK1 (phosphoglycerate kinase 1)
- TPI1 (triosephosphate isomerase 1)
